Organism: Homo sapiens
Source: Harmonizome dataset GO Biological Process Annotations 2015
Set type: biological process

Genes (39):
- ABL1 (ABL proto-oncogene 1, non-receptor tyrosine kinase)
- AKIP1 (A-kinase interacting protein 1)
- ANTXR1 (ANTXR cell adhesion molecule 1)
- AXL (AXL receptor tyrosine kinase)
- EFNA1 (ephrin A1)
- EPHA1 (EPH receptor A1)
- EPHB3 (EPH receptor B3)
- FER (FER tyrosine kinase)
- FERMT2 (FERM domain containing kindlin 2)
- FERMT3 (FERM domain containing kindlin 3)
- FGFRL1 (fibroblast growth factor receptor like 1)
- FN1 (fibronectin 1)
- FZD4 (frizzled class receptor 4)
- FZD7 (frizzled class receptor 7)
- ILK (integrin linked kinase)
- ITGA4 (integrin subunit alpha 4)
- ITGA8 (integrin subunit alpha 8)
- ITGAV (integrin subunit alpha V)
- ITGB3 (integrin subunit beta 3)
- ITGB7 (integrin subunit beta 7)
- KIF14 (kinesin family member 14)
- LAMA5 (laminin subunit alpha 5)
- LAMB1 (laminin subunit beta 1)
- LAMC1 (laminin subunit gamma 1)
- MERTK (MER proto-oncogene, tyrosine kinase)
- MICALL2 (MICAL like 2)
- PARVA (parvin alpha)
- PEAK1 (pseudopodium enriched atypical kinase 1)
- POPDC1 (popeye domain cAMP effector 1)
- PXN (paxillin)
- RAB1A (RAB1A, member RAS oncogene family)
- RAC1 (Rac family small GTPase 1)
- RADIL (Rap associating with DIL domain)
- SRC (SRC proto-oncogene, non-receptor tyrosine kinase)
- SRCIN1 (SRC kinase signaling inhibitor 1)
- SRGAP2 (SLIT-ROBO Rho GTPase activating protein 2)
- TEK (TEK receptor tyrosine kinase)
- TYRO3 (TYRO3 protein tyrosine kinase)
- VAMP3 (vesicle associated membrane protein 3)

Set: substrate adhesion-dependent cell spreading
The morphogenetic process that results in flattening of a cell as a consequence of its adhesion to a substrate. (Gene Ontology, GO_0034446)
Link: http://amigo.geneontology.org/amigo/term/GO:0034446
